# trochlear nucleus, left

Organism: Homo sapiens
Source: Harmonizome dataset Allen Brain Atlas Adult Human Brain Tissue Gene Expression Profiles
Set type: tissue
Association: gene-tissue associations by differential expression of gene across tissues
Measurement: gene expression by microarray

High expression (1640):
HLA-G, SLC25A51P1, ZXDB, FBXL19-AS1, LRPPRC, OR5K3, BOD1L2, KCNJ5-AS1, WBP2, AOC1, EPB41L1, CALCA, LOC729141, ADPRHL1, SGPP2, UBE2O, MNX1, TMPPE, FNDC10, RXRG, NDEL1, CCDC126, LANCL3, RIMKLA, LIN52,
MYH10, MAP1B, LGALS8, SNRPCP2, FOXL1, KCNK15, NYAP2, SPINK9, TMX4, PRDM4, PEDS1, RNF26, M6PR, VN1R2, ROM1, HSPD1, C21orf58, TAS1R1, LRP5L, CMTM2, EHD4, PDGFD, MRPL37, GOT2, TAX1BP1,
PLA2G4E, MAPK6, SLC43A3, EIF5A2, GBE1, S100A6, KPNA6, ABHD10, PIMREG, SMIM12, UBE2L3, VDAC2, CHCHD3, SLC20A1, TRNP1, TNS1, MAP7D2, FLII, SLC28A1, SUCLA2, C6orf62, AMBP, BRD10, DCPH1, VAV2,
RRM2B, AP3M1, DNAJA3, CYP24A1, DPH3P1, ZNF367, RNF5P1, DLL4, OSBPL6, AJM1, OPA1, TBC1D4, FAM167B, CARD9, PEDS1-UBE2V1, MSTO1, ENTREP3, SPIRE2, ACADSB, HAS1, CACYBP, NPEPPS, TMEM33, PRUNE2, CSDE1,
LRRC52, UBFD1, UBE3C, SLC7A1, HSPB6, DNAJB4, LIAS, PIM3, CCDC178, RPP25L, RANBP6, CPT1A, CHAT, ESRRB, SPRING1, PCDH12, EXOC3, SLC12A6, TMEM176A, LINC02870, ADRB3, RHOBTB2, KPNA1, TYRP1, LOC554207,
TNPO1, LBH, CCDC92, B3GAT1-DT, C15orf62, MMEL1, STAG3L4, NXF3, NEFL, IGF2R, AHNAK2, KIF20A, FUT8-AS1, AMER1, NDUFA10, COTL1, AR, LINGO4, LHB, CENPH, DYNLL2, SOAT2, PHLDA2, LRP5, FAM219A,
NCOA7, LRRC8A, INSIG2, ACER1, CPEB1, DXO, SIAE, CABP7, OPA3, AHCYL2, TCAF2, RAC3, TLCD3B, NAT1, ZBED1, ST8SIA1, DLAT, ADGRF3, PKP3, STN1, ACSL6, DDHD1, MBNL1, EMB, SLC6A10P,
HSPB7, SFTPB, AVEN, TIMM50, TMEM176B, ENTPD4, GOLGA2, MCAM, SCGB1A1, SLC20A2, MIR646HG, LDHB, LMAN1L, SPIDR, NEFH, SLC25A19, PLCD4, LGI3, AQP4-AS1, COPA, CLASP1, CST7, JAK1, ACAN, MAP2K5,
ATG2B, MYBPC3, UCK2, ASAP3, DYSF, ACE, SOS1, LOC728470, KPNA5, ASB13, LOC401480, ZDHHC3, USP8, SLC35F2, ISL1, FAM215A, LCP1, EMC10, CCN5, LMO1, NIPA1, DNAJC16, TFE3, KCTD9P6, NRG1,
PDP2, INSL3, TIGAR, RP9P, RALA, PSEN2, CDC42BPA, HIF1AN, PPIP5K2, SYAP1, PRXL2B, PPP1R1C, RAVER1, PRKACA, HTATIP2, FITM2, AURKA, TRIM36, S1PR4, KCND1, KCTD9, SLC7A14, GSTT1, TK2, ZNF205,
SLC39A13, S100A10, CRACD, NEFM, TTBK2, MROH5, GAPDH, TAFA5, DNAJC27, ERMAP, DENND1B, VMP1, CYB5R1, SUSD2, IDH3G, VPS35, RAB14, DESI1, PRAF2, SERPINF2, USP35, PEAR1, EPB41L3, TOX4, TTC1,
PPTC7, RXFP3, HSP90AB1, TSPAN33, GMCL2, KCNG4, GGT8P, DEXI, LIMS1, GDF6, TMEM38A, ACLY, LRRC38, KIR3DL1, BCLAF3, GGTLC1, GFM1, AKT1S1, DUSP3, LOC100132249, RAB3GAP2, TM6SF1, AQP11, VWA8, ABHD2,
ADGRF2P, VDAC1P1, TBC1D19, ATP5F1D, ANKMY2, CYP17A1, STAG3, SLC30A2, FAM135B, BCL2L13, MUL1, ZNF366, CLN6, MSANTD3, UBE2H, MAFK, PDZD8, FOXI3, TSSK3, SDHD, SLC35A4, TDH, GFM2, IRX6, MAP9,
ARMCX3, ARFGEF1, CPLX1, CALCB, GGTLC2, LARP4, SENP5, ISOC1, GPSM3, OR14C36, TESMIN, STK39, RNF14, GRPEL1, SLC25A20, NTAN1, BORCS8, CLEC12A, SERPINA6, LRRC49, RTN4, NDUFV3, PARP1, LRRC8E, TRIP10,
FAF2, SNX10, REXO2, AP5M1, LRRN4CL, CD37, LINC01191, RAB3D, ADCY9, IMPDH1, RWDD1, SEC61A2, TNIP1, GLMP, ARMH3, VASP, TACR2, TMEM120A, FKBPL, HGC6.3, MAP1LC3BP1, KRTAP12-1, GRSF1, LHFPL5, LOC729680,
SIGIRR, PKM, IDH3B, ILRUN, XK, ABHD16B, HCG4B, CABLES2, ATP6V1E1, RUSC1-AS1, LENG9, TRIM42, ANKRD17, ANXA2, STK24, MTDH, MPHOSPH10, SLC46A1, CLCN5, ETFDH, CIB3, ITGA7, MTMR6, MKLN1, SPP1,
ANAPC13, CCSER2, BLTP3B, ACTR10, MSRB1, CYSLTR1, BLTP3A, VAT1L, SPSB1, DPH3, IRAK3, PLS1, GYG2, EHMT1, CRBN, OR4A15, TAPBPL, VAMP1, DLD, NDUFA7, GPNMB, RNF128, TRIM16, RNF214, NAA25,
PIGN, KCNA1, GYG1, SERPINB9, GLB1L2, OR11H12, WWP1, GIGYF2, TMPRSS11E, PHF23, WASHC4, DACT3, VAX2, GLRX2, LOC148709, C8orf74, NKX3-1, FREY1, CIAPIN1, ESRRA, LPAL2, RASSF10, PTH1R, GATD3, CBX3,
ZZEF1, PCDH9, NALF2, CD59, FGF21, ATPAF1, DKFZP434A062, AK1, DENND1C, SYT3, NSMCE3, LOC100268168, MMACHC, TTC39B, CEP20, IRX4, PAFAH1B2, PTDSS1, ADAM29, UTS2, MUC6, GCLM, ZBTB3, GGT3P, SLC25A40,
IL31, LOC390760, NDUFS1, LAPTM4B, NPR3, ELANE, CT45A1, TNMD, CSF1, ESYT1, KIF21A, HAPSTR1, FLJ42393, FCN1, SPATA32, AUH, OR8G2P, ELP3, SULT4A1, DCT, ENTPD5, SPATA2, AMZ1, RET, SEMA7A,
IL2RB, ZNF541, GARS1, CCDC184, CD55, CASS4, OR4D2, PRKAA1, CKMT2, FBXO42, SEPHS2, MEIS3P1, TIMM21, OR10G2, NOX4, NPPC, DHRS4L2, RFLNA, PRPH, QPRT, SRD5A1, FBLIM1, TMEM70, GLYATL1, CTIF,
ATP5MC3, FGD5, UHMK1, PGBD4, P2RX6, HMOX2, CHI3L1, LOC494141, TMEM143, ARMCX6, LOC728743, CAPRIN2, ADO, SRPRA, DYNC1H1, KRT9, MEAK7, CAB39, SPTAN1, ZFYVE19, SPHK2, GRIN2D, TCIRG1, MRPL52, ATP1B1,
UBE2D4, SLC10A4, ACOT11, FAHD1, ABCE1, MISP, SACS, OR4X1, SETMAR, ALDH1B1, TFR2, C6orf136, STAP2, CNOT11, KGD4, LOC284412, OR10P1, SLX9P1, SMAD9, SLC46A3, MTHFD2, CYB5R3, CCDC187, KCNJ14, TEN1,
ALG3, CHIC1, ZKSCAN2, USP7, SPIB, GARIN1A, PSMD12, YIF1B, KCMF1, UBE4B, MIR3667HG, TTC39A, PIGC, TBC1D9B, TXNL1, EN1, BCAT1, SLIT3, FCMR, CLIC5, TERT, GOLGA2P11, MND1, PRSS12, BOLA3,
GUCY1A2, SLC25A3, LGALS1, TNFRSF12A, STX12, ENPP1, PLEKHM3, EIF4E3, LOC284912, CAGE1, ATP5F1C, DLEU1, TMEM14B, CCL17, ABCG8, GALR2, TLN1, FNDC4, TUBA3D, ANXA2P1, C2CD2, LINC00442, TFDP2, SNHG14, HCCAT5,
CAPN2, CDH20, CHP1, CTSZ, STS, MAGEA10, PPP1R3D, LNPK, CARMN, PRR4, PFDN1, TMEM191A, CILP2, SV2C, MPC2, NRL, PTPN6, CYP3A43, MINDY3, HSPA12A, DNAJB1, HMGB3P22, SFTPC, KIF3C, MYL6,
DPP9, HYPK, CAST, PRSS2, PIF1, ZFPM1, OR2M7, VMA22, RUFY3, VPS4B, PADI4, MRPS22, EIF1B, STAR, COX6B1, CIDEA, EPS8L1, ARL1, KLF4, IMMT, LIMD1, KRTAP2-1, GMCL1, CCDC160, PIK3R6,
RASSF8, MBNL2, LONRF1, SLC25A15, ISCA1, ATAD3C, LOC100132356, ANKRD50, IRAK2, LARP1, NXPH1, RNF157, COPS3, OR13H1, TMEM184A, PITPNA, TMEM187, GPR149, GHITM, ZNF503, MRPS12, LOC100130938, SCN11A, CHMP4C, SLC7A8,
MXRA7, ESPL1, LOC100294391, SLC35E1, MTX3, SLC16A6, RETNLB, PCK1, RASGEF1A, OR6W1P, ATP8A2, KLF16, CEP170P1, OR5L2, ISCA2, NLRP4, WNT7B, OLFM2, CHIA, RIT1, SMAGP, KCNJ4, CLTC, PRMT6, LOC729173,
OASL, COL6A5, SLX9, MX1, MUC3A, FHIT, SLC38A1, FTHL17, ADGRF5P2, C9orf152, AP3S2, USP38, NOS1AP, UQCRQ, MAP1LC3B, SLC31A1, ZSWIM4, LOC100128843, TSPAN31, CEBPG, RFPL1, CRIPTO, ABHD12, CD177, PDCD6IP,
NTF4, ERICH1, PDK3, GAS6, IGF2, CNNM2, KRT10-AS1, BAG3, PIAS2, LIAT1, H1-7, RAB39A, ABTB2, HMGB3P1, C1orf226, GLRB, RERG, NEBL, P2RX3, CD83, ACSM2A, RRAGC, HLCS, MSI1, TFF2,
P2RY2, HTRA1, ZNF837, SEC14L5, POLR1A, SENP8, CAV1, SPOCK2, ANKS1A, FUNDC1, UBE2F, CALM2, SOX17, PLEKHA8P1, FKBP4, EEF1E1, TPGS2, ATP2A1, ADAM6, TRHR, DEFB118, NOL3, MIR1-1HG, WDR89, DDX52,
EMP1, ESRRG, UGT1A9, SLC5A6, HCCS, SDAD1, NFYC, UBE2D3, KANK3, CYP11B1, SPMIP9, WDFY1, SIM2, LINC02897, EXOC6B, SIAH3, LOC154761, CPB1, SRP14P1, IL23A, VNN2, MRPL21, SLC16A5, HMBOX1, IRX3,
TNFRSF13C, LIMK1, KBTBD3, BEND6, NRBF2, UBOX5, FOXB1, EIF5A, NUDT19, PRSS56, SNAI3, ANK2, IGLON5, TMEM267, SSC4D, TANGO2, GLRX3, CYTOR, REXO1, LMLN, NHSL1, ZNF2, LMNTD2, HYKK, SYT2,
SLC17A4, EML2, LITATS1, NPC1L1, HLA-DOB, DMXL2, CTF1, KIF26A, STK40, SEMA3C, TMEM184C, NLRP9, PATL2, H6PD, ATP1A3, SDHCP2, CIAO1, DMBT1, PDSS2, ME2, TMEM191C, PRR29, TYR, HSPA9, SLC9A2,
OR9A2, TM2D1, BHLHE23, SPINK7, CIB2, ZNF674, DUSP8P1, SLC25A47, CCDC25, CAV2, DMRT1, PEX5L, HDGF, EYA1, NDUFA5, UBE2R2, KRTAP19-8, OR7E91P, DKFZP434F142, ASAH2, NR0B1, RHOQ, LINC00997, ACTC1, SLC25A12,
LOC100128288, URM1, OGDH, MTMR4, PCGF1, LOC100131582, DNAAF9, CIMIP5, RNF175, MRPS9, ACBD3, GAS2, OSR2, RHEB, SC5D, SERPINH1, CFAP20DC, TSGA10IP, PCYT1B, MYCT1, FGF10, TBXA2R, PNKP, ASB8, SLCO6A1,
FAM184B, GPRC5D, CNR2, RAB2B, ATP6V1G1, YWHAG, IPO8, SLC7A5, LIMS3, FAM186B, SNX9, RASGEF1B, PALM3, SLC67A1, RAB11FIP5, WDR62, SZRD1, CCDC43, PLA2G4F, CD58, HELZ, FSD1L, ACTL7A, OR2W5, RPP38-DT,
KDM7A-DT, MIMS1, SACK1H, TCP1, MYO3A, UVSSA, PCMT1, CFAP61, SNAP91, APOOL, HMX1, LYNX1, ZAR1, EIF2AK4, SLC10A3, PI4K2A, CHODL, LINC00938, FAM74A1, ALDH3A2, CCL18, RGPD8, CCDC9B, OGDHL, COX8C,
NPBWR2, SLC4A3, OR10V1, SACM1L, SLC34A3, CCNB2, SCGB3A1, ADAM23, SLC35G3, OR4C12, EIF5AL1, RPL13AP17, LOXHD1, PSMD11, DNAJC28, ACVR1, MSR1, HSPB8, HCG27, TNIP3, HARS1, PARD6G, G0S2, LOC100128364, LGALS14,
SEC31A, LIPN, FCRL6, ZNF277, ZSCAN5A, MSN, NRIP3, PDLIM7, INS, STARD7-AS1, TMEM174, MYOD1, SWAP70, RMC1, GDPD4, OR52B6, TARS3, FTH1P14, GFER, TSPAN32, PLA2G3, ATP5PO, NCSTN, GLYATL1P4, CHEK1,
RHPN1-AS1, FXR2, CPTP, P2RY14, MRGPRX4, RNFT2, REM2, YTHDF3, STMN2, SIGLEC15, CLEC10A, ALOX12B, HEMK2, FXN, STKLD1, ACKR4, APCS, GALT, LOC113230, TFF1, RELT, MRPL47, LRRC8C, AQP10, CSH1,
SCN4B, ANO5, GBP4, ITPRID1, UGGT1, LIG1, CNST, MIR22HG, C15orf40, EDN3, RUSC1, PLA2G12B, PDXDC1, MFSD2A, KRTAP10-12, HSBP1L1, SERAC1, CBARP, CRNN, AAK1, HSPE1P7, SLC6A15, SLC47A1, RBMS3, FOXQ1,
PNPLA5, KRTAP10-10, CLIC2, DAXX, SIGMAR1, TAS2R60, UPK2, LGALS3BP, ERICH2, TPD52L1, STC2, SIK1, SMTNL1, ANXA2P3, RASGRP4, ANO6, OCIAD1, PAXIP1-AS2, FXYD3, SKA3, C11orf42, CXCL3, RAB30, GFRAL, TTC4,
KREMEN2, CERK, PODXL, DPP3, TIRAP, HCN2, SOCS4, TMED2, HAPLN4, FABP3, ADAMTSL4-AS1, PITX2, EDDM3A, MBD3L3, ATP6V1B2, TSLIG3A, FGF7, MYOG, LOC391722, DNAAF3, LHFPL7, HSP90AA1, LOC283701, DEFB128, AMN,
B3GNT6, INSIG1, SCO1, SLC38A12, ECEL1, CABYR, EID2, CENPU, KMT5A, CLCN1, ACP4, SFTPA1, GNG12, MYG1, E2F1, TP53AIP1, APCDD1L, PLBD2, GEMIN8P4, HSPA1A, THOC6, FASTKD5, ATXN1L, COLEC10, SLIT2,
EIF4E2, DOK3, RNF126, SIKE1, NR6A1, LETM1, DGCR2, NOTCH4, KLHDC7B, AIM2, ZNHIT6, NME2P1, BLOC1S5, FKBP9, LINC00654, DLX3, OR2T33, GLO1, CHCHD2, PRR13P3, HCP5, STK38L, GAFA1, SIX5, NDUFAF3,
ADH4, USP17L25, CLDN7, SNTG2, TMEM141, NOL6, GNPDA1, GMNC, POLR1HASP, PDCD1, MAGEB16, OBSCN-AS1, CATSPER4, TNNI1, GPER1, XPOT, TLX1, MTMR2, MIR4435-2HG, ELAVL4, F8, TMEM135, ATR, NCF4, KISS1,
GLB1, CRMA, OR2A9P, MAJIN, FKBP9P1, TES, PCCB, ZBTB33, C5orf58, CSE1L, FBN3, TNNI3, ISCU, PCYT1A, TOMM34, LYZL1, SLC52A3, EIF3B, UBE2G1, UCHL5, OAZ3, MYO1A, LSS, CDK5R2, ZNF385A,
NOTUM, EHBP1, THAP10, SERHL, RALB, FGF7P6, ADA2, MRPL2, HTR6, NFATC4, PPIC, SERF2, STBD1, ACOT13, PNPLA3, GGT1, TMEM150B, TAS2R39, SPRR1B, OTUD6A, URAD, DMAC1, QRFP, PTCD2, FOCAD,
LMOD2, RDH16, HSPE1, EOGT, SLC25A51, LOC646513, CEP63, GTPBP10, RGL3, GFRA1, HEATR5B, BORCS6, PTF1A, KRT18P65, TTK, KRTAP12-3, PLD2, OR2A2, KRT18, TMEM119, SH3BGRL2, IFNL2, TAAR8, TMEM277P, FXR1,
VCPIP1, GJA9, ENGASE, SH3PXD2A, SH3TC1, RAB11B, PPBPP1, CCNB1, CSNK1D, NKX2-8, PIM1, MANEAL, TEX2, PAQR5, SH3BGRL3, ESYT2, RAB11A, VMAC, TBX1, TFF3, PLD1, OR10G3, HSD17B12, PPP1R36, DCAF5,
KLK14, QTRT2, BLOC1S3, PRDM1, ACP1, TOGARAM2, BACE2, ZNF195, UPRT, MYO9A, RAB22A, OR52N4, UTP15, ARHGEF16, VPS26C, TMEM60, ANKRD29, DNAJC13, HOXD11, RAB6A, FBXL9P, SNX24, MYL12A, FBXL14, PRPSAP1,
SERPINA1, LSR, GTF3A, HYAL3, LINC01590, ZBTB26, APOL1, MYBL2, PCYOX1L, AKAP6, KLB, IYD, KCNJ16, CENPK, TIPIN, HPS3, PMEL, ZNF731P, PLEKHG7, SMOC2, BARX2, UQCR11, LMOD1, SARDH, MMP11,
GPAT3, FAM222B, MYBPH, KRT86, ABCF3, MRPS21, GATAD2A, MRPL15, CREB3L3, CD151, PPM1E, HUS1B, LTBR, RAB42, MEFV, ARMH4, LOC401021, HCN1, SLC25A46, CABP4, CALML5, DCTN4, ACOX2, LONP1, KLK9,
NKX2-2, RTN3, LIN28A, RIMOC1, LY6S-AS1, LDHAL6A, AKR1B10, TIMCC, CAPN1, SPINDOC, DUSP13B, MAOA, SYN3, SPEF1, PROKR1, SOX7, LINC01114, PNPLA2, SF3B4, GALNT10, BTN2A3P, EBP, ANKRD22, PERM1, ELOVL4,
ADSS2, IFT54, FAM163A, BIN3-IT1, BTNL9, ERN2, UQCRB, IL17REL, LRRC3, NKAPL, CNIH4, CLEC2L, BBS9, OR4K1, TSC22D2, C2CD4B, PDCD4-AS1, UBE2DNL, SLC16A6P1, PCYT2, LOC728819, ERVV-1, LINC02694, ANKEF1, ZMPSTE24,
TRPV6, LOC341378, PMPCB, TNFAIP8, PRR23B, EPM2A, EDA, NXPE3, OTULIN, CERT1, MYORG, OR8B3, PELO, PROC, IPO11, CCDC70, UBQLN1, KCNK12, TNFAIP3, IGF2-AS, SPR, NACC2, LOC100288560, HSPB1, SGO2,
ZNF701, GRAMD1B, FEV, TDRD10, SLC43A2, MPDU1, GPX5, CA5A, EPN3, SH3PXD2B, TRPV2, SLC17A5, CC2D1B, ATP5IF1, RGS13, CDCA3, ATP4B, GART, TUBA1C, FLJ23867, GALNT8, TOM1, HBBP1, BLVRB, OR2B2,
OR10H5, SLC16A1, ICAM1, RGS2, CARD11, RAB5A, BTNL10P, TBK1, CDHR1, CCNK, GCM1, EPHA8, MIER2, ABCD3, KLHL12, LINC00339, GON7, FLT1, SNPH, ARV1, ACP2, C2, CHMP4B, LPGAT1, PDHX,
SLC45A4, TCL1B, APTX, ZNF688, GML, CYP2W1, ASAP1-IT1, KISS1R, FAM216A, SLC22A23, SUDS3, SPANXB1, PGM3, RPP38, TMEM245, HCN4, ITPR3, NEK1, RABL3, LOC441455, RHOQP3, THEM4, NIPA2, MIR205HG, ZMYND15,
CFL2, WARS1, FOXE1, PRR25, FZD8, RBMS2, RNF113A, LTB4R2, LY6G5C, SCP2, MARCHF3, CD99L2, IVL, NUDT7, DHCR7, SHROOM1, SNX27, SHOX, ALKBH5, SUGT1P1, SSU72P1, FHL5, TLX2, ASB16, PTPN22,
BICRA, MRPS15, SRPRB, LAMTOR1, ATL3, SERPINB2, LINC02914, ZBTB1, CXCR2P1, TM9SF4, MMP25, NOD1, TNXB, TUBG1, PGK1, LILRA6, F10, TMEM239, NAPG, CLDN6, IDE, NPVF, NCOR2, IL17A, TWIST1,
MYH11, ETV3, GEM, BCORP1, WDR37, COX5A, BTBD18, AGXT, PAPPA, TMEM88, HMGB3, NTN3, SLITRK2, OSBP, SLC35E3, ITGB1, TUBB3, LINC03042, BSND, ELOVL5, POLE2, TMEM11, MS4A15, MDM2, MUC2,
TAAR5, FTMT, PLEKHA3, KCTD21, IAPP, MNX1-AS1, DYNC1LI1, BUB3, PEX26, NUTF2, NT5DC1, LINC00261, USP29, MRGPRE, TRAF6, MAP1LC3C, ASTL, LEKR1, NDUFB10, CS, PRSS42P, BCORL1, PIGW, ECT2, MRRF,
TMEM40, ACRBP, PRF1, CAP1, CAMKMT, HTR3C, JMJD1C-AS1, SLC6A4, ZNF138, SOD2, FCHSD1, FMOD, MMP19, PSMB7, PPY
